Organism: Homo sapiens
Source: CellMarker 2.0
Tissue: Lymph
Condition: High-grade serous ovarian cancer

Marker genes (3):
- ITGAE (integrin subunit alpha E): review (PMID 33963000)
- PDCD1 (programmed cell death 1): review (PMID 33963000)
- ENTPD1 (ectonucleoside triphosphate diphosphohydrolase 1): review (PMID 33963000)

Cell type: T cell, Lymph, High-grade serous ovarian cancer
Cell Ontology: CL:0000084
Papers: Single-cell Profiles and Prognostic Impact of Tumor-Infiltrating Lymphocytes Coexpressing CD39, CD103, and PD-7 in Ovarian Cancer. Clinical cancer research : an official journal of the American Association for 2021 (PMID 33963000)
